Organism: Mus musculus (genes given as human orthologs)
Source: Harmonizome dataset MPO Gene-Phenotype Associations
Set type: phenotype
Association: gene-phenotype associations from phenotyping studies of knockout mice
Measurement: association by various assays depending on phenotype

Genes (306):
GCNT2 MCF2L NCKAP1L IKZF1 CXCL12 BATF IL7R FNIP1 RELB CRLF2 POLM ZNF335 RPL22 SHARPIN ERG LYN IL7 IGHG1 NKX2-3 ZBTB7A FLI1 KAT6A SASH3 B3GNT5 KPTN
SH2D1A NFKB1 ZBTB1 LRMDA ITFG2 PIK3R1 ICOS PRKCZ NFKBIA TWSG1 TRAF3 MALT1 CARD11 MYBL1 SH2D3C BMAL1 KIT S1PR1 PTPRC TNFRSF13C ACKR3 RGS13 CBFA2T3 ESR1 IGLC1
RAG2 MPZL2 PRKCB SGPL1 ZC3HC1 HELLS SERPINI2 GIT2 CD40 TSHR PRKCH RIC1 SOX4 CSF1 GALNT1 MSI2 GALR2 SOCS1 PTPN22 CD4 ASXL1 MS4A1 GON4L TLR7 TNFSF11
PBX1 PDCD1 WAS STK4 PLCG2 RNF8 TNF TCIRG1 ATP11C IL6ST AIRE ST6GAL1 PARVB MIR155 SPI1 NFKBIB SPPL2A KMT2A CREBBP CCND3 SCMH1 CDH17 PARP14 CD22 IL2RG
PRKDC BCL10 TRIB2 CHST1 ARID3A MTOR NPY1R FOXP1 NEDD9 CD79A PLCL2 PARL BIRC3 TNFSF15 CD72 H2AX CLEC10A ARID4A CD274 UNC93B1 MRAS FASLG MYL12A SMARCAL1 DKC1
CD81 IKBKG NBN CD5 SFN NFKBID ARHGEF6 MADCAM1 WDR37 GFI1 MIR150 FLT3LG MYT1L RUNX2 DOCK8 SHCBP1 BAD EPS15 CYCS TNFRSF17 VAV1 AFF1 IRF2 IL2RB MIR210
TCF12 MAML1 SH3BP2 AKAP9 FLT3 FOS CCDC171 CLK1 ETS1 CR2 BACH2 LYL1 ITGA4 PLCD1 MYB FES VCF1 ACSL3 ARHGDIB VAV2 TRAF2 DLL1 GIMAP1-GIMAP5 BCL3 HPRT1
CD84 IL5RA BTK PTPN6 RAD50 IFNB1 GPR183 SYK JCHAIN TCF3 PTPN2 RELA KMT2E PAX5 CHRNB2 SEMA4D HCLS1 ITK POU1F1 EEF1A2 IKZF3 ARHGEF1 LIG4 IGHM HAX1
IGLL1 POU2AF1 SIAE LTA FUS TET2 COL10A1 MYO1G IGHD NOTCH2 PFDN1 TNFRSF11A CYLD CUX1 DCLRE1C MINDY1 EWSR1 TRAF6 ITGAL DCK LTB LTBR FAS CXCR4 RASGRP1
HTRA2 ZEB1 PGM3 ITGB7 PIK3CD DAPP1 IGKC RASSF2 RAG1 DLK1 RGS1 SYTL1 CTCF CDS2 DTX1 PNP PIK3AP1 TLR8 RNASE10 INPP5D NEDD4 THEMIS MSH2 PRDM1 CCR6
NF1 AKAP13 ABL1 MYSM1 EBF1 KLHL6 ELMOD1 IRF4 COMMD3-BMI1 SH2B3 POU2F2 SPNS2 EP300 MAP3K14 BCL6 ATM JAK1 KLRK1 APEX2 VPREB1 RASA3 MTSS1 XRCC6 JAK3 CXCR2
BLNK KL F3 CD79B APOE IL21 NR3C1 IRF8 RASGRP3 TNFSF13B TP53BP1 BST1 CD19 MEFV ARHGEF4 RRAS FZD9 NUP98 DOCK2 BCL2 CD74 MDM2 SIGLEC1 AMPD3 BCL11A
LBR CORO1A RRAS2 TMC6 FCMR NFKB2

Gene list: decreased b cell number
fewer than normal number of cells that are formed in the bone marrow, migrate to the peripheral lymphatic system, and mature into plasma cells or memory cells; these cells are involved in humoral immunity (Mammalian Phenotype Ontology, MP_0005017)
Link: http://www.informatics.jax.org/searches/Phat.cgi?id=MP:0005017
